Organism: Homo sapiens
Source: SynGO

Annotated genes (3):
- ABI1;ABI2;ABI3: PMID 23028145 (intacttissue, confocal, knockout)
- ARHGEF7 (Rho guanine nucleotide exchange factor 7): PMID 22114281 (cultneuron, confocal, rnai, overexpression)
- CAP2 (cyclase associated actin cytoskeleton regulatory protein 2): PMID 27507934 (intacttissue, cultneuron, nonneuron, confocal, wb, ip, knockout, antibody)

Synaptic term: presynaptic actin cytoskeleton organization
GO term: GO:0099140
